negative regulation of dendritic spine morphogenesis
Mus musculus, Gene Ontology annotations

Any process that decreases the rate, frequency, or extent of dendritic spine morphogenesis, the process in which the anatomical structures of a dendritic spine are generated and organized. A dendritic spine is a protrusion from a dendrite and a specialized subcellular compartment involved in synaptic transmission.

Identifier: GO:0061002
Parent terms: is a negative regulation of neuron projection development; is a negative regulation of dendritic spine development; is a regulation of dendritic spine morphogenesis
Regulates: negatively regulates dendritic spine morphogenesis
Aspect: biological process
Evidence codes: IDA direct assay; IMP mutant phenotype; ISO sequence orthology

Genes annotated directly (5):
- Efna1 (ephrin A1): involved in, IDA PMID:17143272
- Ngef (neuronal guanine nucleotide exchange factor): involved in, IDA PMID:17143272
- Nlgn1 (neuroligin 1): involved in, IMP (occurs in hippocampal pyramidal neuron) PMID:23143522; ISO
- Nlgn3 (neuroligin 3): involved in, IMP PMID:21808020
- Pten (phosphatase and tensin homolog): involved in, IMP PMID:16675393

Genes annotated directly: involved in, ISO (4):
Dnm3, Dtnbp1, Grm5, Ube3a
